Organism: Xenopus tropicalis
Source: Xenbase phenotype annotations

Genes whose perturbation gives this phenotype (1):
- rasip1 (Ras interacting protein 1): morpholino injection PMID:19272373

Phenotype: abnormal trunk vasculature morphology
Any unspecified morphological anomaly of the trunk vasculature, such as, for example, abnormal shape or colour.
Identifier: XPO:0101770
Synonyms: abnormal morphology of trunk vasculature
